# salvianolic acid A

Organism: Homo sapiens
Source: Harmonizome dataset CTD Gene-Chemical Interactions
Set type: chemical
Association: gene-chemical associations by manual literature curation
Measurement: association by literature curation

A stilbenoid that has formula C26H22O10. (Chemical Entities of Biological Interest Ontology, CHEBI_9017)

Genes (14):
CASP3 NOS2 SOD1 IFNG CAT BCL2L1 SHC1 TNF SIRT1 CYBB ACTA2 IL1B PDGFB IL6

Link: http://ctdbase.org/detail.go?type=chem&acc=C066201
